GATAD1 (GATA zinc finger domain containing 1) (part 2 of 3)
Homo sapiens, TFLink, small- and large-scale evidence

Targets, continued:
FLCN, IGF2BP1, H2BC13, SNAPC4, SETD2, HP1BP3, ARHGEF28, ATP6V0A2, MEF2A, ETFA, BORCS7-ASMT, BCKDK, DHX16, LDLRAD4, NTAQ1, MYSM1, SUV39H2, JMJD1C, PRELID3B, YEATS4, COPS2, MED12L, RBM28, MRPS22, NUCLEOLIN,
PUM2, C1GALT1, FDPS, SCO1, HDAC4, PWP1, PPT2, DHX8, SSR3, AMD1, SNAPC1, MTLN, AP3B1, RECQL5, RDH11, VIRMA, PSMD4, STK25, COPB2, DYRK4, TMEM44, FASTKD2, MYO9A, PSORS1C1, VHL,
EPN1, DCAF7, LEMD2, SH3RF2, UBA5, SERPINB5, BATF2, RTEL1-TNFRSF6B, CAMK2D, ZFHX3, NME7, RUFY1, GLDC, GATM, ATF7IP, TMEM39A, ACTR3, SUGT1, BNIP1, EEIG1, CRIM1, WASHC2C, YTHDF3, TMEM102, NDUFAF1,
R3HDM1, MBLAC2, ZBTB9, COA3, BDP1, HID1, FOXK2, ZNRF3, PRPSAP2, TAF6, LPCAT4, LTBP4, EVL, UBXN11, EEF1E1-BLOC1S5, MISP3, TYW3, RPRD1A, RTKN, SUSD1, COPS6, DIAPH3, FARS2, PCED1A, ACTR3C,
DRC2, U2AF1, FOXB1, PRKAR1A, KARS1, ALDOC, PGGT1B, SLTM, MBD4, TDRD7, TUBG1, RPL22L1, NRBP1, CYP2D6, FAH, MAPT, PQBP1, PXT1, PIP5KL1, STT3A, BMAL1, SLC38A12, PHF3, CD55, ABHD10,
BCL2L12, LACTB, PSMD1, ACTR10, ZNF714, NADSYN1, CBFA2T3, HADHB, CGN, HDAC1, FAM133B, LBX2, CFAP263, KLHL26, C19orf44, RPS6KL1, CCDC167, INIP, AUNIP, CHDH, ZDHHC17, GPR146, RAB33B, OSGIN1, RARS1,
PARD3, CCNG2, PIGBOS1, PUS1, ZNF548, CYB5B, ZBTB6, RXYLT1, TRIM26, SCAPER, TPH2, NUP35, H2BC4, ITFG1, FTH1, TGFB1, SNAP29, SNORC, SLC6A4, SEPTIN10, AHSG, SARS2, RAD51B, ERMARD, ESYT1,
TRIR, VPS13D, DNASE2, MED30, GHDC, MAML3, CCDC146, UTP3, INHA, ORC6, EEF1G, NHERF2, CFAP46, CRTAP, ESR2, SCAMP1, TOPBP1, HSD17B6, SF3A1, TOMM7, IK, FAM3A, FBXO11, XRCC6, C11orf68,
GPT2, MRPL44, GRB7, KPTN, MRPS14, FBLN1, PMM2, KANSL1, C8orf58, COX8A, DVL2, TPT1, DMRTA1, JMJD8, FH, MYO18A, PRKN, RPS10-NUDT3, SMURF2, SLMAP, CLK1, SEC23A, SNRPA1, PNISR, PAOX,
SUMF2, NFKBIA, HSPE1, EEF1AKMT4-ECE2, ASB13, MEN1, ISCA1, COL16A1, CDK2AP2, H2AC4, ZKSCAN4, TBC1D25, ENPP1, C4orf33, SLX4, KIF18A, WEE1, RACK1, CDCA5, ATP6V1G1, TFB2M, PPP1R16A, FSTL3, SERF2, KIAA0319L,
SLC17A5, CORO7, EFNA3, LMTK1, PBRM1, CNIH2, EFNA5, ATL2, DNAJC10, ARL4D, HOGA1, CLSTN1, ZNF451, ZNF687, ZNF575, SLC25A3, AANAT, ASPM, MIPEP, ZNF320, ERI2, FERMT2, FAF2, GPHN, TTC17,
SPTLC2, TRIP11, BCL2L2, EPHA2, TCEA1, PA2G4, SUCO, LUC7L2, TMEM223, POLR1E, VAV3, PABIR3, KRAS, CD109, PRXL2C, NFKBID, ILRUN, LPP, IMPDH2, PSME3, HERC1, AVPR2, CEMP1, ATAT1, EPO,
ZNF776, FKBP4, TMEM69, RB1, TERF1, COX6C, CAND1, UFM1, TRAPPC1, PSD, FAM13A, NAA80, ZC3H4, ELOVL2, EXOC8, NOMO2, NDUFAF7, UPF2, DNAJB12, MRPL49, PPME1, KCTD20, LENG8, MIA3, LLGL2,
ALDOA, DUSP23, ZNF473, ZNF621, ZNF879, THAP9, ERVW-1, SRARP, NALF2, CCDC28A-AS1, BTRC, AGA, CPVL, UBE3C, ZDHHC12, SERP1, DYNLL1, KCTD5, PPM1K, EIF2B1, IDH3A, MYO15B, POC1B, YIF1A, ZNF582,
SLC30A6, E2F2, ZNF285, MLF2, PRKAG1, PAH, SMC6, PIAS1, WDR73, CMTM3, ZNF774, XKR9, FUNDC2, NOP56, SNRPC, UBR2, ATP5F1C, UQCC4, WRN, MATCAP1, MRPS5, RANBP6, DPCD, MPHOSPH8, RPAIN,
ZSCAN22, MLH1, CCNP, PPP1R3E, HMGCL, XRCC2, MLX, STX4, GORAB, PRR4, EIF3G, FAAH2, LMAN1, TIMM23B, UBE2G2, CHTF18, DGKE, FBXL2, LRRC58, NOTCH1, TIMM50, GSTZ1, WDR33, PINX1, ERBB2,
SCYL2, CACNB3, EOGT, WDR62, SAE1, TBX6, RNF121, TAF1C, HNRNPH1, KMT2C, RGS3, FN1, POLR2F, H2BC11, SRSF1, ZNF609, UPF3B, ZNF76, MNAT1, DHX32, LMO7, NLRC4, HEXA, ZNF772, LDHD,
CEP250, ACOT8, MAP1S, ARL1, PRR14, CEP97, TAX1BP3, LRIG3, PLEKHB2, XRN1, SCAMP5, STRN, STARD4, C16orf86, ALCAM, NMT1, SNAPIN, ZFP14, TRAF7, METTL2B, NUF2, LPAR6, DPH7, CHST7, NSL1,
GLO1, CCNT1, ACD, RBBP5, NFYA, CCT2, DHTKD1, ARHGAP18, SFRP4, NOC3L, SOCS6, VIM, NT5C, STAU1, LDLR, CTNNBIP1, XRCC3, IFT70A, CCDC25, RBM5, ZNF786, PRSS35, WDR89, LMO4, SIRT7,
CENPN, PFKFB3, KLF16, RNF11, DDA1, UNC79, WDR7, TELO2, ZFP2, STK32C, GTF2E2, ATF4, PPP3R1, FAM120AOS, FAAH, EIF5, VPS25, DDX17, DNM1, MXRA8, HEATR6, QSOX2, TPMT, PPP6C, OBSCN-AS1,
MFAP3L, BRICD5, PTTG1, RRP7A, NSUN3, SUPT5H, CDC37L1, RPA1, RNF113A, NSMCE4A, PRPF38A, ARFIP1, CDK2AP1, SLC30A9, MTFMT, CENPA, C5orf47, KNTC1, ITGA6, RAPGEF6, RPS27A, NOMO3, INPP5A, DDX55, ZRANB3,
SETD5, DHX30, KLHDC10, RNF26, MKLN1, URI1, PFN1, RHOA, RAN, PLD3, RAB11FIP1, POU6F1, BBS2, PRKCSH, ZC2HC1C, CXorf58, FBXO15, C2orf42, PLD1, KDELR1, IFT70B, MCTS1, COPB1, ZNF419, ZNF850,
RAD51AP1, SOD2, UCKL1, PLEKHM3, ABCA7, ARMC8, SMO, TRDMT1, USP20, PLEKHM2, SUGP1, KIF23, KLHDC9, TFE3, XPOT, MKRN1, PARP6, RHCE, SCFD2, ARPP19, CENPO, RBM7, PDIA4, CHAF1B, SDC1,
ASTL, LMTK2, RAP2A, FASTK, PCBP4, NIBAN2, PURG, BEX1, ZNF75D, PDIA3, SMPD2, PPP1R42, SPART, HJURP, ZNHIT3, TMT1A, METTL16, INHBE, IFT80, IFFO1, GPCPD1, SYNRG, KRT10-AS1, ADAT3, WDR20,
ZNF33A, NUP214, TIMM22, RUNX1, AIFM1, MRTFA, ITPR2, MRPL32, FTSJ3, CREBZF, CYSRT1, SDHC, SUPV3L1, MCMDC2, KIF3B, MGRN1, CXCL12, FBXO34, ALDH1A2, ELOVL6, HDHD3, EXOSC3, RTN4IP1, LRTOMT, PIK3C2A,
SELENOO, TRIM13, IFT20, EIF5A, TTC12, MCM3, CLPTM1L, SESN2, SUPT7L, VPS51, TAF6L, PTPRA, TCF7L2, BRIX1, PITPNB, GLIPR1L2, GGA3, SLC35E2B, AVL9, CHD4, RPH3AL, MRPS25, GGA1, PDZD7, RNF181,
NDOR1, PECR, MPV17L2, POLR3A, SMG1, KATNA1, CSNK2A1, CFAP410, COX7C, SH2D4A, PPA2, ENTPD7, CMIP, POLR1B, MCPH1, CFAP74, NDST2, CISD2, ZNF331, PHF13, SLC10A3, CDKN1B, SLC22A23, PDF, POLG2,
SPRED2, DNAJB9, ZNF770, DTNA, RGS9, ZNF503, PFDN6, SVBP, HSPD1, MSANTD2, EIF2B5, DAG1, TSC2, RASIP1, ZNF200, FZD9, VPS53, HMGN3, DCLRE1C, ATF3, KIAA2013, SLC35B1, NPRL2, HMBOX1, ZKSCAN3,
VLDLR, HOMER1, CCNG1, ADM, KREMEN2, SLC39A1, TOGARAM1, MBOAT1, CASTOR1, NKIRAS2, PHOSPHO2, APBA1, EPM2AIP1, ZNF746, NDUFC1, USP24, C6orf89, GARRE1, MTAP, DNAI4, ZNF558, JMY, SNRNP27, ZNF511-PRAP1, HOXC4,
ACTN4, VPS8, WHAMM, AP1S3, SLC31A1, METTL1, ITPRIP, ZFAND2B, SLC25A11, NSMF, C12orf43, CLPX, SOX13, SPSB3, GPS2, CCDC34, MAB21L3, DSN1, NF2, NOG, ID2, FRRS1, ANO7, DGKA, OSGEPL1,
CDH24, ATG5, RTL10, TAF5L, THOC6, C8orf33, NAF1, HAPSTR1, HVCN1, AHCY, SLC4A2, TNFRSF10B, OTUD5, CIB4, CD37, GLYCTK, ASIC3, ZBTB20, ANAPC13, GMPS, RNFT2, RNASEH2B, RIC8A, PRDX6, GPC6,
WDR46, RNF7, CIAO2A, STK40, USP21, CNTRL, ATP6V0A1, CPSF7, CEP192, WWC1, MAP3K9, RAB30, CANX, CNPY4, TRAPPC9, MRFAP1, CXXC1, ANKRD36B, ADPGK, CREB3L2, DPM3, GRN, CTBP2, RPL14, PLPBP,
KIF27, EIF2AK4, PHF19, ZFYVE21, POLA2, TRIP4, ANXA1, OGT, ZFP30, FA2H, ING3, ZNF329, SPATA20, AFMID, PSMB4, GREB1, MIOS, TMEM120A, ELOB, FOXJ2, ATG12, NAT9, TXN2, ALPK2, CPNE8,
MAP3K4, CCDC112, TMEM185A, RMND5B, STXBP2, GPT, AZI2, CYTH1, TMEM109, SCNM1, PDXDC1, RABGEF1, ANKS1A, MATK, GXYLT1, ERBB3, LIG3, ZNF644, CDC14B, RAB5A, STAG1, RCAN1, TTC19, EIF2AK1, TCF12,
ARL6IP4, ZNFX1, PGRMC1, ZDHHC24, RPS17, IRF2BP1, MDM4, SH3BP5L, MXD3, INO80E, ZNF300, MORN5, EYS, LIFR, CTR9, REEP5, ZNF709, POLE, VSIG10, RPS25, SURF4, EFL1, CDK6, COQ8B, HACL1,
ZNF800, RNF187, FBXW8, PSMD13, SHPRH, C6orf52, AADAT, AFP, APOH, HEMK2, CHCHD1, TSACC, ALS2, SLC2A1, CNOT11, CISH, TRA2B, TMEM98, SAP18, MYO7A, ZSCAN2, CLPB, SAMD10, AMT, CABP1,
JADE3, TSTD2, ZNF791, SMARCAD1, ACSL5, CHMP1B, MRPL37, WNT2B, RAMP1, DDX1, IFT88, DNA2, ADAP2, RDH13, ABHD13, AKR1C3, SLC35F6, NUTM1, PAQR4, RNF24, DYNC2I1, TOMM34, TMEM231, DUSP10, RGS2,
NUSAP1, STARD3, BCLAF1, WTAP, NDRG1, MIIP, NPR1, UQCRB, SNRPD3, H2BC17, SLC38A1, RPS23, MIF4GD, CHMP7, WHR1, COQ9, ZNF587B, ARMH3, TMEM256-PLSCR3, IFRD1, ORC1, SRSF3, SURF1, NDUFAF4, AK1,
TMEM97, NSRP1, RAB8A, USP39, PPP4R3A, SLC3A2, SNRNP40, NCK1, LY6G5C, RPRM, PSMF1, ECT2, RELA, CUL9, C2CD4A, PAPOLA, MRPL4, GPS1, URB2, TMCC1, CEP70, IRGQ, DYNLT1, CCNL2, SELENOS,
PNPLA8, RPS4X, TMEM250, WHRN, FZD4, TRIM5, GLIPR1L1, TDRD3, HECTD4, PMS2, ZNF565, CSTF3, IKBKB, NDUFB6, NADK, PYCR2, DIP2A, COPS7A, CCDC51, CACNB2, MAG, AGAP1, TEX2, ZNF416, ZNF658,
CUL3, GPSM3, L3MBTL2, MTA1, RIPK4, TSFM, RPS8, HES7, SGK3, ANO10, APC2, MRPS34, CA13, ABCD3, NPIPB2, QDPR, NUP54, MTFP1, HAAO, ZNF581, SUPT3H, CNTROB, ZNF224, B4GALT5, TMEM53,
KIF13B, GSPT1, MYRF, ATP5F1A, USP32, WBP1L, GSK3B, ATXN7L3B, SPICE1, ARMC5, RUSC1, FAM168A, SRRM3, TBCB, SNX24, ARMC9, PTPRM, FBXL20, RPS15, FGF9, MYL12A, SERINC1, MVP, MCUB, TIMM44,
AUP1, DNAJB1, EEF2K, UPK3BL1, TMEM79, CLUL1, BNIP3L, MAP3K13, PIGV, GRINA, SRP19, HES4, QPCTL, NEU4, MAIP1, DPP3, ARGLU1, NUP37, RNH1, MT-CO3, CCZ1, TTC16, CSDE1, RPL35, ZNF613,
EXOC5, UBN2, GAN, FHL2, PCBP1, JRK, LARS1, SPMIP4, TMX1, RSBN1, LGALS8, STK10, TMEM208, SPOP, KIFAP3, DCAKD, NUDT19, HSPB1, NBPF9, CUL4B, SF3A2, HMGA1, SCAF1, DET1, SLC39A7,
RELL2, BBS9, MAN2B1, UQCC5, DDX31, NCOA5, VTI1A, ARL6IP1, ROGDI, TIMM8B, NR1D2, SLC25A15, PIGL, RMND1, SEPTIN7, TMEM33, TNPO3, POLR2I, PLA2G6, MICU1, MAST4, ANAPC5, ZNF24, OXSR1, ASPSCR1,
RNF19B, LIMCH1, YKT6, ZNF547, SPACA6, FLYWCH1, NUDT16, MOSPD1, TMEM200B, POM121, CCDC80, CDC123, ADD1, CCDC137, HEATR1, ZNF446, MND1, RPS11, CUEDC1, STX7, ZNF862, CARD8, IL5, FBXL9P, GHITM,
STAT1, VGF, TARS2, DHX38, RCBTB1, RICTOR, SH3BGRL3, ALG10, SURF6, TMEM258, COG1, KIFC3, ZBTB41, FAU, AMPD3, SLC20A2, AP2M1, NCBP1, FYN, FAT1, ADSS2, CLK4, CAST, PRDX1, ZNF23,
CREB1, RIC8B, SLC2A4, DBR1, YWHAQ, COQ7, CBR4, AKR1B15, TFPT, RANGAP1, SH2D5, ENPP3, MINDY1, CEPT1, ASGR1, C1QBP, SYMPK, ARHGAP11A, ARL6IP5, SLC25A42, RSL1D1, RAB10, NUMA1, PELP1, PRPF40A,
WDR24, PDIK1L, APOL1, PTOV1, CEP19, DZANK1, EFHD1, INAFM1, MBTPS1, PAQR3, TRAF1, APOM, SLC36A1, VPS26B, ABHD12, CARS2, ZNF567, PPP2R5C, SLC25A38, STMP1, ATXN1L, RIT1, C4orf46, HEATR4, LINC03040,
CCNA2, FRAT1, SCARB1, CEP350, GNAI3, ARFRP1, MAMDC2, APBA3, COX15, IFT52, ETV3, NCSTN, FUBP3, ZBTB8A, RRM2, OBSL1, BAD, ZGRF1, TUT4, DKKL1, PSMA5, RAB4A, INSIG2, SIX4, HSPE1-MOB4,
AHNAK, SNRPD2, PTPN4, FBF1, GNL3, CCSAP, SLC4A7, ZNF554, ZSCAN23, IVNS1ABP, SPATS2, PDP1, ASCC3, WSB2, ZNF431, ABHD17A, DHRS2, NAB1, DNAJC13, MAP4K2, ZFAND2A, DKC1, PDE11A, NIPAL1, NOL11,
ZNF557, NFYB, MRPL3, EMC1, FBXL19, ZNF16, ZNF566, DUT, SNAP23, BBX, ADPRS, ARRB1, PHF21A, UBAC1, DNPH1, ZNRD2, ONECUT1, GADD45A, RNF215, CC2D1B, GPR19, MEF2C, AQP7, AHNAK2, ANO6,
FBXO46, NAXE, DUS3L, ENGASE, ATOSB, KYAT3, STMN1, TCP1, ALKBH5, TLN2, WFDC3, ZNF20, ST3GAL5, TP53TG5, PDCD6, TMEM140, LEMD3, AGXT, MAP4K3, DAZAP2, EXOSC9, MCM9, EHHADH, RTCA, NAGK,
MAPKAPK5, HYOU1, UBE2N, NOB1, SUV39H1, ASF1B, ITGAE, ATP6V1G2-DDX39B, ANXA5, PHKG2, INO80C, KLHL18, BTAF1, CEP170B, GCNT2, GFM2, MTX2, SRSF9, TMEM11, DPP9, NAMPT, SPHK2, POM121C, CCDC40, DPF1,
METAP2, LYPLA1, UQCC3, MED31, RTRAF, NHEJ1, SLC5A6, NDEL1, ZNF227, RFC2, LAMP3, CLDND1, RFC1, VWA7, YIF1B, HLA-DMA, DENND2C, BCKDHA, APC, SLC22A11, ATG14, PHAF1, CHD8, CARINH, GSE1,
PABPC1, GDF5, ANKRA2, SSNA1, C8B, RPS21, CACNG2, COX17, MRPL2, UBE2V2, MTPN, DPH2, LPIN1, ZNF92, PNPO, STXBP5L, LRP1, NOM1, DENND4B, ZNF622, MTTP, RPL36A-HNRNPH2, KLF4, SSC4D, GALNT2,
ATP5MC2, GRHPR, BACH1, ATP23, VWA8, TMEM179, BMP2K, CUTC, MZT1, GLTPD2, ARL4A, TUBGCP4, FARSB, UBE2T, DCP2, RABEP2, NUP88, BKGD, TCERG1, KIF11, PARP12, WASHC4, GRPEL1, BUB1B, ASB7,
ALDH18A1, RPL12, ZSCAN31, PFN2, TEFM, VIPAS39, UST, NQO2, ZSWIM9, TIRAP, ZBTB21, USP43, DCTPP1, STIM2, METTL9, ZNF182, DYNC2H1, MED18, AK9, SNF8, TTLL5, ADAM10, ARHGEF9, MCCC2, TWNK,
ZNF48, STOM, FKBP9, PTGES2, ATXN10, MED13, PLSCR3, ABCF2, TMEM39B, EMC7, FANCM, ADAP1, GALE, FKBP14, APEX2, NR4A3, BRIP1, USP38, ALKBH2, NOC4L, EFNA1, ZFYVE9, BACH2, PGAM5, NAXD,
TMEM253, ATF7, RPS15A, TMEM129, EDEM1, ZNF546, EMC8, CHEK2, ARNT, GLRX3, SLC12A6, LAMA3, TENT4B, SMC1A, IDH1, RSU1, STK38L, RBBP7, SDK1, ANKRD42, ZNF669, RPL22, HMCES, SLC26A6, APEX1,
PRLHR, NIF3L1, THAP11, SLC36A3, CNOT4, WDR4, AMOTL2, ZIK1, MRPL15, METTL15, TTC21B, WDR5, VAPB, ZFAND3, SOX6, ARHGEF12, KIAA1958, TM7SF2, UQCC1, WAPL, ELAC2, MAPK1, WRAP53, GIPC2, ADRA1A,
CAB39L, AURKA, CFAP69, ANXA4, PCDHB2, SNRPA, ARFIP2, SVIP, ICA1L, MED1, TRGV9, NFYC, COX7B, MTHFS, WDR43, FAM76A, KIF3C, TMEM266, TFAP4, ASAH1, ZMYND10, MYORG, FADS1, GUCD1, THAP7,
SDR39U1, DDX41, MED16, B4GALT3, HIGD2A, WRAP73, FADS3, DLGAP5, SAC3D1, BTF3L4, ZNF233, NUP205, PHF20, CCDC18, PROCR, FZD2, SPCS3, WASL, PNPLA7, WDR3, MOCS1, DDR1, C1orf56, MSL1, ZNF596,
PON2, CAPN10, SMG9, JUP, C2CD5, CLNS1A, DHDDS, TIMM9, CHID1, TUBA1B, RGS5, RNF123, SMIM10, FAM3C, FMO4, ASPHD1, KDM8, RPS27L, ZNF7, ZNF334, KCP, RBM12B, ATXN7L2, RER1, HNRNPA1,
MAU2, ARL3, TIFA, MAT2B, TRO, ELP3, SLC27A2, HDDC3, SEPSECS, CEP104, LSM14B, GCN1, SNAP47, CARD19, TXNDC5, PRMT2IP, FAT3, SPPL2B, APLP2, TIMM29, PIAS3, WDR75, ITPKC, ZMAT2, PLPP6,
ZNF2, ZNF283, COL4A6, CLBA1, EMC6, PBX1, NSDHL, MDP1, LTO1, TCAF1, TOPORS, REPIN1, TRUB1, HINT1, TRIM36, PKIG, EML3, SEC24B, LSM5, PKLR, NAALAD2, C19orf48P, TBC1D17, ATP13A4, CWC25,
DIABLO, MLXIP, ANO8, RPL27A, SNCG, ATP5F1E, DNAJC17, ZNF496, CNBP, RAB1A, IFI16, PIGG, PLLP, MESD, CDKL4, GTPBP3, TPD52, TMEM255A, U2AF2, CDCA4, ANKRD13C-DT, HAVCR2, NUCKS1, GOSR2, KLHL17,
ILKAP, CYP24A1, PIGX, MDM2, RPTOR, GTF2H1, ZNF827, PPM1N, ZNF232, CCDC124, ZNF25, MRPL18, FGD4, UBR3, SLC19A2, PIERCE2, GIT1, ALG5, PPARGC1A, SACM1L, WDR83, HYCC2, TULP3, RANBP3, LAMB3,
FGF21, TTC5, ZNF14, ISCU, GPR21, CUX1, IPO13, ZCCHC8, DAPK3, IMPA1, ANKS3, E2F3, SYNC, HSD17B7, PHC3, ZNF805, RRAS, AATF, EHD1, PFKFB2, CENPB, VPS37C, SIAE, CDNF, SREBF2,
POP4, UBE2B, TSPYL2, MANF, ARHGAP1, DNER, GFOD2, FLVCR1, ZNF845, FGD3, SMTN, PPP2CA, TADA3, EIPR1, ADAMTS6, MYO19, IL11RA, ZNF19, C5orf34, CKAP5, NSG2, KRI1, YPEL3, LUC7L, SYCE2,
SLC39A4, WIPI1, SKIDA1, NRAS, KNL1, RPP30, DALRD3, NAA15, DZIP3, HCN1, VNN3P, DCAF15, SHANK2, ACTR3B, MST1, ASB3, GIT2, CCAR2, CBLN3, PRR7, RUVBL1, MSH5, PCBD2, NKIRAS1, TEX10,
TESK1, IZUMO4, CCND3, GREB1L, ZBTB22, ADRA1D, ZNF785, DRG1, EMC9, GGCT, APOB, KDF1, TOP6BL, ZNF830, FBXO25, PLD6, TMEM65, TMEM126A, RPL36, USE1, LRRC40, PPTC7, NANP, TRIT1, TIMM10,
JPT1, EDEM2, TAFAZZIN, MRPS30, TAF1B, ADGRG1, ORMDL3, SNUPN, XTBD1, IL5RA, STX12, ABTB3, TSSK6, ZNF527, LETMD1, SNX9, WNT3, UBE3D, RHOD, BEST1, PLAU, TOM1, GTF3C3, MRPL40, RBM27,
BAG6, TRAPPC6B, RPS12, TM9SF3, UIMC1, PPIF, PARP11, NEDD4L, PSMD5, FAM135A, CRKL, POLR2L, TSNAX, CACNA2D4, IRF5, FASTKD5, CCNT2, CLTC, AKR1B1, ZNF695, CEP164, TSPAN19, AP5S1, YARS1, VDAC2,
FANCB, TREX2, MBTD1, ZWILCH, PANK3, LYST, ACY1, CD99, ZC3H14, SBNO1, DLL1, TSLIG2, C1orf50, PRSS27, TCF25, SLC39A13, ELOA, NMU, PHLDA2, TPCN2, TPST1, EEF1AKMT1, TRMT11, PSMB3, BICRAL,
DRG2, TMEM161A, DOC2A, NUDT3, PARD6A, RASSF1, POFUT3, RBSN, HEXIM1, SARAF, BBOX1, ING4, MAP2K5, TIA1, APH1A, PGBD4, BRD4, ZNF721, TLK2, DLX4, IQCE, SQSTM1, DQX1, MELTF, PDAP1,
L3MBTL1, ASCC1, IQUB, DEPDC5, TLN1, C2orf81, RPL28, LARP4, ZC3H10, HMGCR, SLC60A1, SRA1, PYM1, ZNF213, TAB1, BAG1, TBPL1, SCLY, LRFN4, LOC730098, SMAD5, XPO5, NUP85, STKLD1, PEX19,
TBL1XR1, TCOF1, RAD18, ZNF385A, PDE8A, TSSC4, ETFDH, RHOBTB2, IMPACT, MPZL3, LFNG, TRNAU1AP, CYBA, SELENBP1, SIVA1, UBXN1, FLAD1, KMT5B, PCSK1, TMX2, NDUFS5, INO80B, SGMS2, NOP14, EDAR,
CCDC32, LDHA, CHAF1A, INSIG1, HCFC1R1, ATP5MG, FAM114A1, RASL11A, H2AC20, SLC23A1, GPATCH11, CYGB, MED14, SP7, FBH1, CWF19L1, COA4, TCEA2, SCAF8, MAN2A1, ALOX12B, GCLM, PLEKHM1, GAS2L1, ZCCHC9,
TEX261, GOLGA7B, CHMP2B, CENPM, SZRD1, YPEL1, MCRIP1, CDH10, EIF4G1, GLI4, SLC30A1, WDR90, SHBG, RRP1B, ZNF696, KCTD7, ANKRD40, LIX1L, FAM186A, TAF11, RBMXL1, FAM204A, ADPRHL1, SRRM1, PPIG,
ZNF395, SLC9A1, TMEM38A, RABGGTA, SF3B5, ASAP2, SLC33A1, DDX21, FAM50B, RNF4, CCDC9, PRR11, FAM184A, BLOC1S2, PTK2, ZCCHC2, AVIL, GALK1, SNX18, NOXA1, RPS6KA3, PSMC4, C1GALT1C1, CBX1, COA7,
CNEP1R1, FADD, P3H1, CCDC154, YAP1, PTAR1, GOLT1A, TRIQK, CHLSN, VAMP2, HRC, LRSAM1, PSENEN, ZFP69, SUCLG1, POLR3G, IFT54, UBE2D1, DLG1, PPM1A, DMPK, HNRNPR, FUZ, ANKRD1, CAVIN1,
DOP1A, HNRNPUL1, IER3IP1, STARD6, CKAP2L, KLHL12, DVL1, BRD2, ZNF562, NPC1, NDUFAF5, LACTB2, CRY1, VCPKMT, OAZ1, LOC112694756, CSMD3, ZNF783, SLC25A19, CNOT12, AEBP2, CACNB1, PMEL, ARHGAP11B, USP1,
GALNT4, BRINP3, SLC15A4, RBM3, ZNF724, ATG2A, IFTAP, TET1, CFAP119, HOMER2, RPL29, C8orf44, INHBA, ZNF766, CALCOCO1, UBTF, EXOSC4, MARVELD1, THYN1, SPIDR, NOL9, OGA, HGH1, FKBP2, ZNF787,
CHRNB2, EID2B, USP35, TMEM70, P2RX6, ISG20, SMAD4, CCDC110, JKAMP, QRICH1, PRKACB, SORBS1, DPP7, PSMB7, RNF207, IPO11, NAB2, MRPL27, LPCAT1, PAGR1, PRKD3, KDM6A, TIMM8A, TBK1, FUT4,
ZNF624, IL40, TOP2A, ATR, RP2, ANP32B, TRIM44, XPNPEP3, VASP, DDX3X, HEBP2, RCC1, FASTKD3, RUNDC1, ATF6, AHDC1, RNPS1, VBP1, DLX6, MAPK7, PDGFB, SLC12A9, SKI, SDHAF1, PPWD1,
ZDHHC8, NOCT, GDAP1, DPAGT1, DARS2, GRIFIN, PTPRG, RPS4Y1, BHLHE41, SLC24A1, FADS2, RSBN1L, CA14, NBPF12, ANP32A, IKZF3, NBN, WDR48, AGPS, PRDM1, ERCC6, RIOK2, CENPE, SPINK9, AGBL2,
CA8, GUSB, WNT7B, SVIL, ATP2C1, SMARCA2, RGL2, HNRNPM, UNC13B, PMPCA, COPG1, FOXA1, CERS6, AP3S2, FAM86B1, ABCD4, CROT, BCL6B, SCFD1, BPHL, GNA11, ARSD, ANXA6, FOXP1, RNF185,
RPL26L1, SEC24A, TOR1AIP1, LRRC61, EMC4, PAFAH1B2, HACL2, ADK, PCNP, RBBP9, MED4, DNAL1, MRPL21, FTL, SETX, MALT1, CALM3, RNF227, RPS2, BAIAP2, RELCH, DSCC1, RPL37, CSTF1, PPP6R1,
ABHD14B, OAT, PCCA, IQCN, FUBP1, ARHGAP19, REEP6, LCN15, PRR15, FAM229B, MORC3, GMCL1, ZNF223, ATP10B, CEP15, SLF2, PIGC, DLST, CNGA1, DDR2, ATMIN, TNNT1, MGA, HIRA, HEY2,
DNAJC24, LEO1, ZNF573, SCNN1A, MRPL55, ZNRF2, DCTD, SMUG1, BRF2, PREPL, PLEKHA8, SCGN, CYP2U1, RPL5, SIDT2, HMGCS1, PIN4, OSBPL11, TNK2, NVL, MASP1, DNAAF10, MTM1, TEDC1, DR1,
LAMTOR1, CORO6, ZNF749, FBXO28, GPR107, CSF1, PPP1R12A, TMEM135, TMED9, IQANK1, AIG1, LATS2, TRIM46, ZBTB25, ZFYVE1, FBXO43, HRAS, NUDT22, OMA1, CBLL1, ZNF512, RTF1, FRMD3, CD63, NR2C2,
PURB, NF1, ANKRD10, E4F1, ZBTB35, RWDD2B, PCMTD1, HPS1, PLXNB3, SPG21, KCNK1, SPCS2, NECTIN3, SMARCC2, ZNF544, TOP1, DDIT3, SIK3, TMEM68, OTUB1, LRRC8D, RECQL4, TMSB4X, DSP, BAHCC1,
PPFIBP2, ZNF211, CTSB, ZNF623, SMARCE1, LZIC, SMIM30, OAZ2, ZNF335, SLC68A1, C2orf15, RMI1, EARS2, CCDC174, SNX8, CTH, ILF3, ZNF550, RRP12, EPRS1, PARP2, USF2, PPP4R2, SIGMAR1, ANAPC15,
INTS8, GTPBP10, GOLGA7, TTC31, DERPC, PPP1R15B, IKZF2, CHURC1, RHNO1, PBX3, MAP1A, LOC102724594, MGST3, AAMDC, TPP2, COQ4, HTR5A, MCCC1, PSME1, ZNF398, DMGDH, SPEN, PHIP, GPX3, PNPLA4,
HAGHL, PCF11, DROSHA, GABRE, RBX1, BFSP1, BROX, QTRT2, ETV5, EPB41L4B, ACO2, GNAI2, ABCA5, NAA38, TRIM66, UBE2S, TIGD4, TXNIP, DMKN, BCAT1, METTL6, TMEM230, SGO2, FKSG59, METTL18,
PAK6, NPHP3, SLC35A5, AP1G1, NUP93, UBXN7, CCDC159, ERCC8, ZNF585B, CYB561A3, LGALSL, C19orf53, DHRS13, MRM2, CDK8, DRAP1, ZNF518A, CST5, SELENOW, OLA1, ERGIC3, ELK4, KLF6, NEK1, RHBDF1,
CENPT, TJP3, TICRR, RBM15, EFCAB13, NPPB, VOPP1, SPRYD4, DHCR7, ZNF517, PHLDB1, SH3BP2, PSMC3IP, ZNF580, GSX1, OSBPL9, COA5, NCAPG, TFG, DHODH, NAA30, WIPF2, PSMC6, METTL23, SRSF11,
TMUB2, LMNTD2, POLR1A, SREK1IP1, FBXO48, PMM1, MELK, UTP11, MMUT, PPP6R2, ILK, GTF2H2C, TRIM21, TIMELESS, TCTN3, RBAK, PHACTR2, ZSWIM7, MAP3K10, SERBP1, CNDP2, ATP11A, IFT57, TLCD5, ZNF790,
LAS1L, MRPL47, CSPG4, PIGF, ZBTB7B, B3GAT3, SDHAF3, TRAIP, ALG13, MAF1, CDYL, NELFE, ZNF205, IQSEC1, POLR2H, EAPP, GTF2IRD1, HS6ST1, MYO6, NARS2, ADISSP, BRCA2, H2BC12, COMMD10, IL15,
GBE1, ABCA1, ANKRD23, HP, MAP2K2, APOA2, SMC5, GFPT1, AKAP11, DNAAF8, DLD, AKT1S1, RRAGA, OSMR, MRPL38, ELAVL1, SMC2, EMC3, GEMIN4, PGLS, PARL, GEMIN8, MRS2, PEX11B, ERCC6L,
RBM39, SMIM15, GMFB, NACA, TMEM35B, PRCC, FGG, FOSL1, ZNF485, UVRAG, LYPLAL1, OLFM1, LRRC42, ATG4A, MICOS10-NBL1, DTWD1, OST4, VAC14, ARL13B, SASS6, RFX3, CLCC1, ZNF268, ZFP36L1, HDAC2,
CNTN2, TMEM150A, KDM6B, SEC61A2, HIGD2B, MRPL19, ZNF326, ROCK1, EPOR, SIRT1, MIB1, DNAJB2, HHAT, BPGM, TMEM234, PTDSS2, GSDMA, H2AZ1, RC3H2, LIPT2, DRC9, RAB3IL1, MVB12B, TTL, METTL13,
ZDHHC1, OXSM, TRAPPC12, ACADSB, ZSCAN26, B9D1, NTNG2, NOL7, ACP1, APAF1, NNT, HILPDA, ZFP36, PDE7B, HELLS, GEMIN5, RFXANK, MFSD11, BEND3, TATDN2, DHX29, AHI1, PRELID2, GPX8, UGCG,
SPG11, DDRGK1, TMTC3, RAPGEF5, RNF111, FUS, MAP2K4, PIEZO1, NPC2, APPBP2, MORF4L1, PRDX4, ZNF579, RSRC2, TM2D2, PRKD2, SLC35E2A, CASC3, BLOC1S4, LAMP1, AMACR, PM20D2, MZF1, TCF3, SEM1,
CRADD, PPIP5K2, YOD1, COPE, ZNF846, RPL41, PTGES3, HYAL3, SEMA4C, CYSTM1, VWA5A, DDB1, TMEM248, PUM3, ZNF501, NLGN2, ATP6V1D, EML2, N4BP2L2, SULT2A1, GINS1, H4C1, BLTP2, RSPH3, BIRC6,
KIF20A, NUP50, DHFR, WDR27, PSMA7, PLBD2, SRRM2, SFXN2, TSPOAP1, KAT5, C2orf69, STUB1, INTS11, SRGAP1, C1GALT1C1L, KXD1, KCNC3, ZCWPW2, MTMR4, RCL1, RAE1, ARID3B, BBS5, CIMIP5, SRP54,
NBEAL1, BAZ1A, VWCE, TRIM50, INTS4, NBPF19, USP12, INKA2, EIF1AD, RAI14, ZNF160, PRADC1, FBRS, ANKRD50, SLC35E3, ALKBH4, ZNF207, FAAP20, DRAM2, GOLGA3, GNL3L, BABAM2, RHOF, CCDC134, ZNF445,
CEP135, ZNF317, GPRASP3, CENPU, KIAA0513, RNF145, DLGAP4, BMS1, CCDC47, DGCR6L, NHLRC2, ACAP2, MARF1, SLC16A1, MORN4, NXPH4, MAFF, RAB8B, FAM219B, KLHL20, SHQ1, P2RX4, PDE6D, ZNF318, DMXL1,
TSG101, SLC25A40, EIF3A, ZNF551, HPS6, MDFIC, NDUFC2, N4BP2L1, CRLS1, RPL34, RBFOX2, HMBS, RBBP8, NEIL2, LSS, PPIL2, C1RL, STPG1, TMEM184A, STAT2, BTBD7, MYPOP, EXOC4, CYP2W1, ASB9,
DUSP1, HNRNPAB, TMED8, UBFD1, TSNAXIP1, BICRA, HBP1, SEZ6L2, DBNL, ANKRD27, MET, PNMA1, KLHL32, SFT2D3, PDXK, TPX2, TBC1D32, GTF2F2, SLC44A1, GDI2, PTMA, CDKN3, NOP2, RPUSD4, CCDC144A,
RAB14, CFAP276, ZNF483, DSTN, CPSF4, DIXDC1, PPIL1, PIBF1, ADH5, BCAP29, SNU13, DNM1L, EXOC1, SUFU, MTRF1L, ATF2, HSF1, CNST, CHCHD10, VPS13C, TEF, NRP1, ADHFE1, SLC50A1, HUS1,
ABCC5, CCL15, DLG3, EPHX2, PRPF8, CD68, USP5, STC2, SLC33A2, ENKD1, SLC30A5, CREB3L4, CIAPIN1, FAM107B, ZNF672, CDT1, ZNF425, GLRX2, NDUFC2-KCTD14, HNF1A, SMIM24, PHTF1, TGOLN2, TAF12, GABPB2,
ZNF37A, FRS2, CTSA, TXNL1, DNAAF9, TCP11L1, ERICH6, CCDC85B, TRIB1, CHERP, TBC1D22B, ATF6B, IFI27L1, SRPRB, NKD1, DNAAF11, EGR1, LRR1, HNRNPA2B1, RHEX, NOL12, PLEKHH3, CGAS, IGFLR1, LYRM2,
EIF3J, DYNLT3, CDC5L, DCAF17, B3GALT6, NRDC, ACSF3, MCRS1, MDH1B, ZNF653, FOSL2, NDUFB8, TBC1D12, TNRC6A, RPA3, PIM2, PPP2R1A, TSR3, GAR1, MXI1, ZC3HAV1L, CKLF-CMTM1, MAFK, PPP2R5D, RHOB,
PTRH1, RPLP0, MYO5C, TSEN15, NCAPD2, DIS3L, MUS81, ZNF638, NDUFAF3, RAB5B, MNS1, AKAP19, CEP170, RNASE11, EIF1B, IFNGR1, ARSK, CYBC1, ESS2, ZNF250, AK5, NEK2, SLC71A2, SMIM7, PRCP,
LMAN2, BCL9L, OSBP2, PTRHD1, NUP62, ARMCX5, HCCS, FUCA1, ANKRD13D, EPHB4, MTX1, SLC1A5, BAP1, CREB5, SH3GL1, EIF4A2, B4GALT4, STYXL1, ZSWIM4, SALL4, ZNF799, FAM237A, IGLV1-51, IGLV1-40, TRIM74,
COPS8, CDK1, C19orf38, TSR1, RPUSD3, DDHD1, RANBP10, CGGBP1, NOMO1, ZNF765, RPS3A, EXOSC10, THAP10, SPHK1, CEP72, CAMK2B, SH2B1, NR4A2, RPL27, SAR1B, UVSSA, FAM117A, BTBD1, ITGB4, ZNF443,
MPHOSPH10, SNX5, HAUS7, ATP5MJ, RAD52, FAM53C, DUSP9, ZFAND5, TAS2R14, HSPA9, CZIB, BSDC1, PARP3, NOC2L, NDFIP2, CDC27, FITM2, HSPA1B, SLC38A2, C10orf143, PHKG1, SELENOP, INKA1, MTRES1, ZMYM5,
UGGT1, RSAD1, ZNF345, SEPTIN8, PMP22, HJV, ARPC5L, MIDN, ZMYM6, ARHGAP45, RIMOC1, CNTNAP2, NKX2-1, RAB40C, ZNF784, CCDC90B, SMAD2, UBA2, GPHRA, UBTD1, INPP5B, VCF1, EEF1AKMT2, PBLD, PSMC5,
RNF141, ERGIC2, RAB18, TSNAX-DISC1, H2BC21, ZNF691, UPP1, MAOA, NMNAT1, CHMP5, MAPRE2, SLC38A9, AP4B1, PRUNE1, CELF1, ZC3H6, CHRNB1, HYPK, TAB3, NUFIP2, RAP2B, INO80D, CCDC22, LSM7, HELB,
SOS1, BCL10, UBB, SPAG7, MC5R, RPS20, ZNF583, BDH2, OTULINL, MTBP, BZW2, MTDH, VMP1, CP, RIOK3, CRIPT, RNF20, NIBAN3, HIBCH, MOSPD2, CDC7, KLC1, COTL1, ALG9, TBC1D7,
SPINDOC, C5orf15, MIXL1, METTL21A, DHX36, DEPDC4, RPRD2, FAM20B, MRPS10, TAF9, CDK5, RPL36AL, CATSPER1, PARP1, GLOD5, ARK2N, GMPPB, NOSIP, PIP4K2B, RPS14, ITGAV, RPL13, NMRK1, NENF, SNX15,
ARSG, SLC35C1, CBS, NUDT8, CEP57L1, CWC27, UBE2A, ZNF526, POLK, SLC35H1, ZHX1-C8orf76, NCLN, KIF18B, CIAO3, NGEF, RILP, JOSD2, PDE9A, DNTTIP2, NCOA4, PLAG1, AK7, ZFAND1, HPF1, SLC2A4RG,
SLC35E1, ING1, SYAP1, GLUD1, DAPK2, ATM, SAMM50, RAB11FIP3, SPOUT1, NAA35, RAB17, RANGRF, ANXA2R, MPIG6B, APIP, ING5, IARS1, ARL8B, DAZAP1, RPL18, TRIM32, CD151, NUDT5, TAB2, NKAIN1,
NSMCE1, PPID, RPIA, VPS33B, TMCC2, CAMK2N1, WDR74, RAP2C, TM2D1, KIN, MCM8, FKBP1A, TRIM62, ESRP2, PGD, RABL2B, RASSF7, GNPDA2, METTL25, RPL17-C18orf32, KMT2D, ARID4B, LCLAT1, CDKL3, CRHR1,
SAXO2, ENOSF1, SEC22B, CTDNEP1, SMYD4, EEF2, NUDC, RAC1, UBE2Z, TYMS, PODXL2, ZNF112, EPS15L1, MYADM, PRICKLE4, FAM24B, PGAP3, UBIAD1, HIC1, VPS37D, CAV1, SLC9A7, SLC25A14, H2AZ2, ATAD5,
PCNX3, MFN2, EVA1C, PAK1IP1, TMEM220, ZNF284, SELENOT, RAD51D, MIEF1, IL18R1, RIPOR1, CRIPAK, TEAD4, TMEM181, TMEM128, PCNX4, IRF9, MINPP1, GHRHR, MRPL30, PRPF31, SMU1, PLAC8, KLHL11, CORO7-PAM16,
DHX37, SGSM2, BMI1, CCNJ, EEFSEC, RPL11, MTFR1L, ACAT1, FAM43B, THAP5, VEZF1, KAT2A, SMARCD2, TRIM25, CDCA7, MCM5, PLCG1, TFRC, CNPY3, SHPK, SLC23A2, UNC80, TENT2, UNKL, ELOVL5,
SIRT3, ZFP62, ANKRD26, LONP1, CLPTM1, POGLUT2, TRAPPC10, STEAP3, TBL3, CAP2, ZNF597, ABRAXAS1, KCTD1, ARMC6, MTIF3, SDHA, CTU1, S100A11, DOT1L, ZBTB43, SLC39A8, GFER, MCM2, SLC25A4, PAFAH1B3
